Pre-B cell, Liver
Homo sapiens, CellMarker 2.0

Cell Ontology: CL:0000955
Papers: Liver Immune Profiling Reveals Pathogenesisand Therapeutics for Biliary Atresia. Cell 2020 (PMID 33248023)
Tissue: Liver
Condition: normal

Marker genes (5):
- CD19 (CD19 molecule): experiment (PMID 33248023)
- CD34 (CD34 molecule): experiment (PMID 33248023)
- CD40LG (CD40 ligand): experiment (PMID 33248023)
- IgD: experiment (PMID 33248023)
- MME (membrane metalloendopeptidase): reported as CD10; experiment (PMID 33248023)
